protein homotrimerization
Macaca mulatta, Gene Ontology annotations

The formation of a protein homotrimer, a macromolecular structure consisting of three noncovalently associated identical subunits.

Identifier: GO:0070207
Synonyms: protein homotrimer assembly; protein homotrimer biosynthesis; protein homotrimer biosynthetic process; protein homotrimer formation
Parent terms: is a protein homooligomerization; is a protein trimerization
Aspect: biological process
Evidence codes: IEA electronic annotation

Genes annotated directly: involved in, IEA (14):
- ALOX5AP (arachidonate 5-lipoxygenase activating protein)
- CDADC1 (cytidine and dCMP deaminase domain containing 1)
- CLYBL (citramalyl-CoA lyase)
- ITLN1 (intelectin 1)
- MLKL (mixed lineage kinase domain like pseudokinase)
- P2RX3 (purinergic receptor P2X 3)
- P2RX7 (purinergic receptor P2X 7)
- PNPT1 (polyribonucleotide nucleotidyltransferase 1)
- PXDN (peroxidasin)
- SCARA5 (scavenger receptor class A member 5)
- SIGMAR1 (sigma non-opioid intracellular receptor 1)
- SLC1A2 (solute carrier family 1 member 2)
- SLC1A5 (solute carrier family 1 member 5)
- STEAP4 (STEAP4 metalloreductase)
